GO term: phosphoprotein phosphatase activity
Species: Xenopus laevis
Database: Gene Ontology annotations
Description: Catalysis of the reaction: a phosphoprotein + H2O = a protein + phosphate. Together with protein kinases, these enzymes control the state of phosphorylation of cellular proteins and thereby provide an important mechanism for regulating cellular activity.
Identifier: GO:0004721
Synonyms: phosphoprotein phosphohydrolase activity; protein phosphatase activity
Parent terms: is a phosphatase activity; is a catalytic activity, acting on a protein
Child terms with annotated genes: protein serine/threonine phosphatase activity (103); protein tyrosine phosphatase activity (97); protein tyrosine/serine/threonine phosphatase activity (28); MAP kinase phosphatase activity (24); myosin-light-chain-phosphatase activity (1); protein histidine phosphatase activity (1)
Aspect: molecular function
Evidence codes: IEA electronic annotation; ISS sequence or structural similarity

Genes annotated directly (2):
- ctdnep1.L (CTD nuclear envelope phosphatase 1 L homeolog): enables, ISS
- cdc25c.S (cell division cycle 25C S homeolog): enables, ISS

Genes annotated directly: enables, IEA (32):
- ctdp1.L (CTD phosphatase subunit 1 L homeolog)
- ctdp1.S (CTD phosphatase subunit 1 S homeolog)
- dusp14.L (dual specificity phosphatase 14 L homeolog)
- dusp14.S (dual specificity phosphatase 14 S homeolog)
- dusp6.L (dual specificity phosphatase 6 L homeolog)
- dusp6.S (dual specificity phosphatase 6 S homeolog)
- dusp7.L (dual specificity phosphatase 7 L homeolog)
- dusp7.S (dual specificity phosphatase 7 S homeolog)
- dusp9.L (dual specificity phosphatase 9 L homeolog)
- dusp9.S (dual specificity phosphatase 9 S homeolog)
- ppef1.L (protein phosphatase, EF-hand calcium binding domain 1 L homeolog)
- ppm1a.S (protein phosphatase, Mg2+/Mn2+ dependent 1A S homeolog)
- ppm1b.L (protein phosphatase, Mg2+/Mn2+ dependent 1B L homeolog)
- ppm1b.S (protein phosphatase, Mg2+/Mn2+ dependent 1B S homeolog)
- ppm1g.L (protein phosphatase, Mg2+/Mn2+ dependent 1G L homeolog)
- ppm1g.S (protein phosphatase, Mg2+/Mn2+ dependent 1G S homeolog)
- ppp1cb.L (protein phosphatase 1, catalytic subunit, beta isozyme L homeolog)
- ppp5c.L (protein phosphatase 5, catalytic subunit L homeolog)
- ppp5c.S (protein phosphatase 5, catalytic subunit S homeolog)
- ptpmt1.L (protein tyrosine phosphatase, mitochondrial 1 L homeolog)
- ptpn12.L (protein tyrosine phosphatase non-receptor type 12 L homeolog)
- ptpn12.S (protein tyrosine phosphatase non-receptor type 12 S homeolog)
- ptpn18.S (protein tyrosine phosphatase, non-receptor type 18 (brain-derived) S homeolog)
- ptpn6.L (protein tyrosine phosphatase non-receptor type 6 L homeolog)
- ptpn6.S (protein tyrosine phosphatase non-receptor type 6 S homeolog)
- ptpra.S (protein tyrosine phosphatase, receptor type A S homeolog)
- ptpre.L (protein tyrosine phosphatase, receptor type E L homeolog)
- rngtt.S (RNA guanylyltransferase and 5'-phosphatase S homeolog)
- ssh1.L (slingshot protein phosphatase 1 L homeolog)
- ssh3.L (slingshot protein phosphatase 3 L homeolog)
- ssu72.L (SSU72 homolog, RNA polymerase II CTD phosphatase L homeolog)
- ublcp1.S (ubiquitin like domain containing CTD phosphatase 1 S homeolog)

Further genes annotated to more specific terms (149):
ptprc.S, ctdspl.S, ptprn2.S, ptpn2.L, ptprf.L, ppm1f.S, ppm1l.L, dusp4.S, dusp23.L, ptpn23.L, ppm1h.L, eya1.L, pten.L, ptpre.S, pten.S, pgam5.S, dusp10.L, ptprd.S, phlpp1.L, pdp2.L, ppp3ca.L, ctdsp1.S, ctdspl2.L, eya1.S, ctdspl.L,
ppm1e.L, ptprm.S, ptpn2.S, dusp16.L, ctdsp2.S, ptprd.L, dusp4.L, cdc14b.S, cdc14a.S, ctdsp2.L, ptpn11b.L, styxl2.L, ptpn1.S, ptp4a1.L, dusp3.L, dusp10.2.L, ppp2cal.S, XB5832479.S, ppm1h.S, ppp4c.S, ptprf.S, cdc14a.L, phpt1.L, phlpp2.L, acp1.L,
ptp4a3.S, ppm1k.L, eya3.L, dusp5.S, ptpru.S, ptprn.S, ptprc.L, ptpn4.L, ptpn9l.L, dusp5.L, ppm1d.S, ptprr.L, XB5832479.L, ptpn1.L, tab1.S, eya4.L, mtmr3.L, dusp1.S, ptprz1.L, ctdspl2.S, ppp2r1a.L, pdp1.L, dusp16.S, pgam5.L, ppp3cc.S,
ppm1k.S, dusp1.L, mtmr3.S, pgp.L, ppp3cb.L, ppp1cc.L, ppp3ca.S, ppp1ca.L, rpap2.L, cdc25a.L, eya3.S, dusp18.L, ptpn14.L, ptpn13.L, ptpn9l.S, ppp1cc.S, ppm1l.S, pptc7.S, dusp12.L, cdc25b.S, tab1.L, dusp29.S, mtmr4.S, ppp2r3a.S, cdc14b.L,
ppm1e.S, ubash3b.S, cpped1.L, ptprh.L, cdc25c.L, ptp4a2.L, dusp22.S, ppp6c.S, dusp8.S, ptprs.S, ptpn3.S, ptp4a1.S, ptprb.L, dusp28.L, ppp3cc.L, ilkap.L, ptprz1.S, eya2.S, dusp22.L, ptpn14.S, dusp10.2.S, phlpp1.S, XB22169588.L, ppm1f.L, epm2a.L,
ptpn4.S, ppp3r1.S, ctdsp1.L, ptprn.L, mtmr4.L, ppp2cb.S, dusp8.L, ppp2r1a.S, cdc25b.L, ptpn21.L, ptp4a3.L, ptpn9.L, pdp2.S, ptpn23.S, ptpro.L, ptpn11.S, dusp22a.L, ptp4a2.S, ptprm.L, cdc25a.S, ppp2ca.S, dusp10.S, ppm1j.L, acp1.S
